Disease: myopathy, lactic acidosis, and sideroblastic anemia 2
Species: Xenopus laevis
Database: Alliance of Genome Resources disease annotations
Description: A myopathy, lactic acidosis, and sideroblastic anemia characterized by marked phenotypic variablity in time of onset and severity of symptoms that has material basis in homozyous or compound heterozygous mutation in YARS2 on 12p11.21.
Identifier: DOID:0111186
Synonyms: MLASA2; YARS2-RELATED CONDITION; YARS2-RELATED DISORDERS
Parent terms: is a myopathy, lactic acidosis, and sideroblastic anemia
Evidence codes: IEA electronic annotation

Associated genes (1):
- yars2.L (tyrosyl-tRNA synthetase 2 L homeolog): implicated via orthology, IEA based on YARS2 (Hsa)
